# transmembrane receptor protein kinase activity

Organism: Homo sapiens
Source: Gene Ontology annotations
Aspect: molecular function
Evidence codes: IDA direct assay

Combining with a signal and transmitting the signal from one side of the membrane to the other to initiate a change in cell activity by catalysis of the reaction: a protein + ATP = a phosphoprotein + ADP.

Genes annotated directly (1):
- TEK (TEK receptor tyrosine kinase): enables, IDA PMID:11513602; IDA (occurs in plasma membrane) PMID:16895971

Further genes annotated to more specific terms (78):
AXL NTRK2 TGFBR1 FGFR2 EFNA3 EPHA4 ACVR1 EPHB1 INSR NRP2 PDGFRA ROR1 DDR2 FLT4 KDR EPHA5 EPHA2 SOSTDC1 PDGFRL MST1R EPHB2 IGF1R TGFBR3L ROR2 TIE1
CRIM1 ROS1 EPHA8 ERBB2 ACVR1C AMHR2 EPHB3 DDR1 NRP1 NTRK1 CSF1R FGFRL1 EPHA1 BMPR1B EGFR ERBB4 MET ACVRL1 EPHB4 PDGFRB FGFR3 LTK KIT MERTK TGFBR2
RET LY6G6E TYRO3 EFNB3 EFNA4 FGFR1 FGFR4 ALK LTBP4 INSRR EFEMP1 LTBP1 ACVR2A NTRK3 BMPR2 TGFBR3 MUSK BMPR1A EPHA6 EPHA3 EPHA10 ACVR1B EPHA7 EPHB6 FLT1
HJV ACVR2B FLT3

Identifier: GO:0019199
Parent terms: is a protein kinase activity; is a transmembrane signaling receptor activity
Child terms with annotated genes: transmembrane receptor protein serine/threonine kinase activity (19); transmembrane receptor protein tyrosine kinase activity (60)
